microRNA set: AP003419.11
Species: Homo sapiens
Database: miEAA, NPInter mature

microRNAs (1):
- hsa-miR-106a-3p
